Organism: Schizosaccharomyces pombe
Source: PomBase single-locus phenotype annotations

Genes whose perturbation gives this phenotype (3):
- aco2 (aconitase/ribosomal domain-containing protein): aco2+ (wild_type, Knockdown, gel electrophoresis) PMID:25724335; aco2(1-811) (partial_amino_acid_deletion, Overexpression, gel electrophoresis) PMID:25724335; aco2(807-902) (partial_amino_acid_deletion, Overexpression, gel electrophoresis) PMID:25724335
- mtf2 (translation protein): mtf2::kanMX6 (disruption, Not assayed or wild type, Western blot assay) PMID:29458562
- tuf1 (translation elongation factor EF-Tu Tuf1): tuf1delta (deletion, Other) PMID:15695360

Phenotype: abolished mitochondrial translation
A cellular process phenotype observed in the vegetative growth phase of the life cycle in which mitochondrial translation does not occur.
Identifier: FYPO:0004530
Synonyms: abolished mitochondrial protein biosynthesis; abolished mitochondrial protein synthesis; abolished mitochondrial translation during vegetative growth; mitochondrial translation abolished
Parent terms: is a abnormal mitochondrial translation
